Organism: Homo sapiens
Source: Harmonizome dataset TISSUES Text-mining Tissue Protein Expression Evidence Scores
Set type: tissue
Association: protein-tissue associations from automated text-mining of biomedical literature
Measurement: association by text-mining

Genes (33):
VEGFD, SLC29A2, DHH, OR10T2, S100A10, TXNL1, KCNN3, IL18, SLC29A1, NFKBIB, SELE, IARS1, SELL, SMO, IKBKB, TNS1, BIRC3, IHH, NFKBIA, AKT1, GLI1, ANGPT2, VCAM1, BECN1, ESAM,
ANGPT1, MMP7, PTCH1, VEGFA, MMP9, IGF1R, ICAM1, CAV1

Gene list: human cardiac microvascular endothelial cell
HCMEC are isolated from heart ventricles from a single donor. (BRENDA Tissue and Enzyme Source Ontology, BTO_0005169)
